cerebral artery occlusion
Mus musculus, Rat Genome Database disease ontology annotations

A cerebrovascular disease that is characterized by blockage in one or more of the cerebral arteries.

Identifier: DOID:10127
Parent terms: is a cerebral arterial disease
Evidence codes: IDA direct assay

Genes annotated directly (1):
- Ephb2 (Eph receptor B2): ameliorates, IDA PMID:18639535
